Organism: Homo sapiens
Source: Harmonizome dataset GO Biological Process Annotations 2015
Set type: biological process

Genes (8):
CELA1, IGF1, IGF1R, IGF2, INSR, PDX1, PTF1A, XBP1

Gene set: exocrine pancreas development
The process whose specific outcome is the progression of the exocrine pancreas over time, from its formation to the mature structure. The exocrine pancreas produces and store zymogens of digestive enzymes, such as chymotrypsinogen and trypsinogen in the acinar cells. (Gene Ontology, GO_0031017)
Link: http://amigo.geneontology.org/amigo/term/GO:0031017
